Organism: Homo sapiens
Source: GeneSigDB
Tissue: Breast
Study organism: Human
Platform: affy_U133Plus2
Source paper: PMID 20368555, TS-11

Genes (850):
ABAT, ABCA3, ABHD14A, ABLIM3, AC008810.1, AC012318.1, AC026271.3, AC040173.1, ACE2, ACOT2, ACOT9, ACTR3, ADAMDEC1, ADCY1, ADCY6, ADCY9, ADD1, ADGRB2, ADIRF, AFF3, AGR2, AGTPBP1, AHNAK, AKR7A2, AKR7A3,
AL096870.1, AL109749.1, AL928654.7, ALAD, AMD1, AMFR, AMPD2, ANG, ANKRA2, ANP32B, ANP32E, ANXA9, APBA2, APBB2, APOBEC3B, ARFIP1, ARHGEF17, ARHGEF4, ARHGEF9, ARL1, ARL3, ARL4C, ASAH1, ASB13, ASF1A,
ASPM, ASPN, ASS1, ATF7IP, ATG14, ATG5, ATP1B3, ATP2C1, ATP5F1C, ATP5MC2, ATP5MF, ATXN2, AURKA, AURKB, BBOF1, BBOX1, BBS1, BBS4, BCAM, BCL11A, BCL2, BCL2L2, BECN1, BHLHE40, BID,
BIRC5, BLM, BMAL2, BORA, BRIX1, BTF3, BTG2, BTG3, BTN3A1, BTN3A3, BUB1, BUB1B, C1GALT1, C1orf21, C3orf18, C4B, CA12, CACNA1D, CALCOCO1, CAMLG, CAP2, CARD10, CASP8AP2, CBFB, CBR3,
CBS, CCDC170, CCL13, CCL18, CCNA2, CCNB1, CCNB2, CCND1, CCNE1, CCNE2, CCNJ, CCT6A, CD7, CDC123, CDC20, CDC25A, CDC25B, CDC45, CDC50B, CDC7, CDCA3, CDCA8, CDK16, CDK2AP1, CDKN2A,
CDKN3, CDT1, CEBPB, CEBPG, CELSR1, CELSR2, CENPA, CENPE, CENPF, CENPM, CENPN, CEP55, CERS2, CERS6, CFAP69, CFB, CFLAR, CGRRF1, CHAD, CHAF1A, CHAF1B, CHCHD3, CHRD, CHST11, CHST15,
CHST2, CIB2, CIRBP, CISH, CKS2, CLBA1, CLEC7A, CLSTN2, CMC2, CMPK1, CNOT9, COG2, COL4A5, COQ4, COTL1, COX4I1, COX5A, COX7B, CSAD, CSK, CSRP2, CST3, CSTB, CTA-714B7.6, CTAG2,
CTDSP1, CTPS1, CTSC, CTSF, CTSV, CXCL1, CXCL10, CXCL11, CXCL14, CXCR6, CYB5A, CYCS, CYP2B6, CYRIA, DACH1, DALRD3, DAPK1, DAPL1, DAZAP2, DBF4, DBNDD2, DCAF10, DCAF11, DCAF8, DCPH1,
DCPS, DDX39A, DEF8, DEK, DESI1, DHCR7, DHRS1, DKC1, DLG5, DLGAP5, DLX5, DNA2, DNAJC12, DNAJC16, DNAJC2, DNAJC9, DNALI1, DNTTIP2, DOCK1, DONSON, DPH2, DRC3, DSCC1, DUSP1, DYNC2H1,
DYSF, E2F1, E2F3, EAPP, EBP, ECHDC2, ECT2, EFCAB14, EFHC1, EGFL6, EGLN2, EIF4B, EIF4E2, EIF4EBP3, ELF5, ELOA, ELOVL2, ELOVL5, EML2, EMP2, EN1, ENO1, ENPP1, ERBB3, ERBB4,
EVA1B, EVL, EXO1, EZH2, FAAH, FABP7, FAM110B, FAM114A2, FAM234B, FANCA, FANCE, FANCI, FBP1, FBXL5, FDPS, FDX1, FEN1, FERRY3, FLNB, FLOT1, FMO5, FOLH1, FOS, FOXA1, FOXC1,
FOXD1, FOXM1, FRY, FUT3, FUT5, FUT8, G6PC3, GABBR2, GALNT10, GALNT3, GALNT6, GAMT, GARS1, GART, GATA3, GATAD1, GATAD2A, GBP1, GFRA1, GINS1, GLI3, GLMN, GLS, GLT8D1, GLUL,
GMDS, GMPR2, GMPS, GNG12, GNL2, GNLY, GOLGB1, GOLT1B, GPC1, GPD1L, GPR161, GPSM2, GREB1, GSTM3, GTPBP8, GTSE1, GZMB, H2AX, H4C3, HAUS7, HCFC1R1, HDAC2, HEBP2, HEMK1, HEXIM1,
HHAT, HJURP, HK3, HMGA1, HMGCL, HMGCS1, HPN, HS2ST1, HSD17B8, HSPB1, IDO1, IDUA, IFIH1, IFNAR2, IFNG, IFRD1, IFT122, IFT88, IGF1R, IGF2, IGFBP2, IGFBP4, IGLV3-10, IKBKB, IL1R2,
IL32, IL6ST, INAVA, INPP4B, INTS13, IPCEF1, IQCK, IRAK1, IRS1, IRX5, ITGB5, ITPR1, ITPR3, IVD, IVNS1ABP, JADE2, JRKL, KARS1, KAT6B, KATNIP, KCMF1, KCNE4, KCNG1, KCNK15, KCNK5,
KCNN4, KCTD3, KDM4B, KHSRP, KIAA0040, KIAA0232, KIF11, KIF14, KIF15, KIF16B, KIF18B, KIF20A, KIF2C, KIF4A, KIFC1, KLF5, KLHDC2, KLHL24, KLHL36, KLHL7, KPNA2, KRT16, KRT18, KXD1, LAD1,
LAG3, LAMB2, LAMP3, LAMP5, LBR, LDHB, LETMD1, LIMA1, LIMD2, LMNB1, LMNB2, LMO4, LPIN1, LRBA, LRIG1, LRP10, LRP8, LRRC17, LRRC8B, LRRC8D, LSR, LTBP3, LYN, LZTFL1, MACIR,
MACROH2A2, MAD2L1, MAGED2, MAGOH, MAGOHB, MALL, MAP3K12, MAPRE2, MAPT, MARCO, MAST4, MCCC1, MCCC2, MCM10, MCM4, MCM5, MCM6, MCM7, MCMBP, MCUR1, ME1, MED13L, MED27, MEIS3P2, MELK,
MEMO1, METRN, MFAP3, MICALL1, MIEF1, MINDY1, MIR106B, MIS18A, MKI67, MLPH, MMP1, MMP7, MOAP1, MORC2, MPHOSPH10, MPHOSPH6, MRAS, MRE11, MREG, MSL3, MTHFD2, MTMR9, MYB, MYBL2, MYO10,
MYO5C, MZF1, MZT2A, MZT2B, NAE1, NARF, NASP, NAT1, NBR1, NCAPG, NCAPG2, NCAPH, NCK2, NDC80, NDUFA6, NDUFA9, NDUFAF4, NDUFS5, NEAT1, NEBL, NECTIN2, NEK11, NF1, NFATC4, NFE2L3,
NFKBIE, NHERF1, NINJ1, NISCH, NKAIN1, NME3, NME5, NMI, NMU, NOP56, NOVA1, NPC1, NPDC1, NPEPPS, NPRL2, NRIP1, NT5C2, NT5DC2, NUDT1, NUP205, NUP93, NUSAP1, ODC1, OIP5, ORAI3,
ORC6, OSBPL3, P2RX4, P4HTM, PABPC4, PADI2, PAK1IP1, PALM, PATJ, PAX6, PCNA, PDE4A, PDE9A, PDHA1, PDSS1, PDXK, PDZK1, PELI1, PEX11A, PFDN2, PFDN5, PFKP, PGR, PHGDH, PIERCE1,
PIGT, PIMREG, PKP1, PLA2G7, PLAT, PLCB4, PLCG2, PLCH1, PLEKHO1, PLK1, PLK4, PLXNB1, PML, PMP22, PNPLA4, POGZ, POLD1, POLD4, POLI, PPIE, PPIH, PPP1R14B, PRC1, PREP, PRF1,
PRKAB1, PRKX, PRMT2IP, PROM1, PRR13, PRRG2, PSAT1, PSMA4, PSMB2, PSMC2, PSME4, PSMG1, PTGER3, PTP4A2, PTPN2, PTPN22, PTPRT, PTTG1, PUM3, PUS3, QDPR, QRSL1, R3HDM1, RAB17, RAB5B,
RABEP1, RAD17, RAD50, RAD51, RAD51AP1, RAD54L, RAI2, RALGAPA1, RAP2A, RAP2B, RARA, RARRES1, RASSF4, RBKS, RBM15, RBM28, RBM38, RBM47, RBM5, RCC1, REEP5, RETREG1, RETREG2, RETREG3, RFC2,
RFC3, RFC4, RFWD3, RGS5, RHBDF1, RHBDF2, RHOB, RHOD, RIN3, RIPK2, RIPK4, RMND5B, RNASE4, RNASEH1, ROGDI, RP11-298C3.2, RP11-468E2.1, RP13-178D16.2, RPH3AL, RPP25, RPP40, RPS7, RRAGD, RRM2, RRP1,
RRP1B, RTN2, RUFY1, RUNX1, RUNX3, S100A8, SALL2, SAT1, SCAMP1, SCCPDH, SCNN1A, SCUBE2, SEC14L2, SEC63, SEL1L3, SELENBP1, SEM1, SEMA3B, SEMA3F, SERINC3, SERPINA3, SERPINA5, SF3B3, SFT2D2, SH2D2A,
SH3BGRL, SH3GLB2, SHQ1, SIAH2, SIGIRR, SINHCAF, SIRPA, SIRT3, SKP1, SKP2, SLAMF8, SLC16A5, SLC16A6, SLC19A2, SLC22A5, SLC24A1, SLC25A13, SLC2A5, SLC30A1, SLC39A6, SLC43A3, SLC44A4, SLC7A5, SLC7A8, SMCO4,
SMOX, SMURF2, SNORA11, SNRPA, SNRPA1, SNU13, SNX3, SOD2, SOS1, SOX11, SPDEF, SPG11, SPTAN1, SRD5A1, SRM, SRPK1, SRSF6, SSH3, ST14, STAG3, STARD13, STC2, STIL, STK17B, STK32B,
STK38, STMN1, STX18, SUOX, SYBU, SYNC, SYNCRIP, SYT17, SYTL2, TACC3, TAF1D, TAF5, TAP1, TAP2, TBC1D19, TBC1D9, TBC1D9B, TBX3, TCEAL1, TCEAL4, TCP1, TCTN1, TDO2, TEAD4, TENT4A,
TES, TESMIN, TEX10, TFF1, TFF3, TGFA, TGFB3, TGOLN2, THSD4, THTPA, TIMCC, TK1, TLE3, TMBIM4, TMBIM6, TMEM115, TMEM123, TMEM132A, TMEM9B, TMSB15A, TMSB15B, TNFRSF21, TNS2, TOGARAM1, TOX4,
TP53BP1, TP53BP2, TPBG, TPCN1, TPSAB1, TPX2, TRAK1, TRIM23, TRIM8, TRIP13, TRIT1, TRMT11, TROAP, TRPS1, TSPAN13, TSPAN31, TTC28, TTC39A, TTK, TTLL4, TTLL7, TUBA4A, TUBB, TUBGCP4, TXNDC5,
TXNRD1, TYMS, U2AF1, UBE2C, UBE2D1, UBE2E3, UBE3B, UCK2, UGCG, UPF3B, UPP1, UQCRH, USP1, UTP11, UTP14C, VAV3, VGLL1, VPS35L, VPS39, VRK1, WARS1, WASF1, WBP1L, WDR12, WDR19,
WDR25, WDR3, WFS1, WWP1, XBP1, XCL1, XPC, XPNPEP1, XXBAC-B461K10.4, XXBAC-BPG246D15.9, YBX1, YEATS2, YES1, YWHAQ, ZBTB35, ZC3H10, ZC3H14, ZCCHC24, ZMYND10, ZNF264, ZNF500, ZNF516, ZNF587, ZPR1, ZWILCH

Signature: Breast_Barry10_1022genes
GSE3494 ER Predictor Gene List; The ER predictor was based on 1 022 probe sets identified by a Wilcoxon rank sum test with Bonferroni correction (adjusted P<.05)  with intentional exclusion of probe sets for ER itself
